# polyamine catabolic process

Organism: Gallus gallus
Source: Gene Ontology annotations
Aspect: biological process
Evidence codes: IEA electronic annotation

The chemical reactions and pathways resulting in the breakdown of polyamines, any organic compound containing two or more amino groups.

Genes annotated directly (1):
- SMOX (spermine oxidase): involved in, IEA

Further genes annotated to more specific terms (2):
PAOX, SAT1

Identifier: GO:0006598
Synonyms: polyamine breakdown; polyamine catabolism; polyamine degradation
Parent terms: is a polyamine metabolic process; is a biogenic amine catabolic process
Child terms with annotated genes: putrescine catabolic process (2); spermidine catabolic process (1); spermine catabolic process (2)
